# GO0070208 protein heterotrimerization

Organism: Rattus norvegicus
Source: miEAA, miRWalk GO mature

microRNAs (2):
- rno-miR-29b-3p
- rno-miR-133a-3p
